PAX3
Homo sapiens, Harmonizome dataset Pathway Commons Protein-Protein Interactions

paired box 3. This gene is a member of the paired box (PAX) family of transcription factors. Members of the PAX family typically contain a paired box domain and a paired-type homeodomain. These genes play critical roles during fetal development. Mutations in paired box gene 3 are associated with Waardenburg syndrome, craniofacial-deafness-hand syndrome, and alveolar rhabdomyosarcoma. The translocation t(2;13)(q35;q14), which represents a fusion between PAX3 and the forkhead gene, is a frequent finding in alveolar rhabdomyosarcoma. Alternative splicing results in transcripts encoding isoforms with different C-termini. [provided by RefSeq, Jul 2008] (NCBI Entrez Gene Database, 5077)

Link: http://www.ncbi.nlm.nih.gov/gene/5077
Set type: interacting protein
Association: protein-protein associations from low-throughput or high-throughput protein-protein interaction data
Measurement: association by data aggregation

Genes (30):
- MEOX1 (mesenchyme homeobox 1)
- UBC (ubiquitin C)
- GRB2 (growth factor receptor bound protein 2)
- NCK1 (NCK adaptor protein 1)
- FYN (FYN proto-oncogene, Src family tyrosine kinase)
- TTK (TTK protein kinase)
- HDAC10 (histone deacetylase 10)
- CIB1 (calcium and integrin binding 1)
- MITF (melanocyte inducing transcription factor)
- PCTP (phosphatidylcholine transfer protein)
- TBP (TATA-box binding protein)
- CTNNB1 (catenin beta 1)
- RAD23B (RAD23 nucleotide excision repair protein B)
- TAF1 (TATA-box binding protein associated factor 1)
- POU3F2 (POU class 3 homeobox 2)
- IPO13 (importin 13)
- WWTR1 (WW domain containing transcription regulator 1)
- CSNK2A1 (casein kinase 2 alpha 1)
- SRC (SRC proto-oncogene, non-receptor tyrosine kinase)
- SOX10 (SRY-box transcription factor 10)
- PSMD4 (proteasome 26S subunit ubiquitin receptor, non-ATPase 4)
- HDAC1 (histone deacetylase 1)
- MEOX2 (mesenchyme homeobox 2)
- DAXX (death domain associated protein)
- TRIM28 (tripartite motif containing 28)
- RAD23A (RAD23 nucleotide excision repair protein A)
- MSX1 (msh homeobox 1)
- UBA2 (ubiquitin like modifier activating enzyme 2)
- ABL1 (ABL proto-oncogene 1, non-receptor tyrosine kinase)
- SOX8 (SRY-box transcription factor 8)
